Organism: Rattus norvegicus
Source: Gene Ontology annotations
Aspect: biological process
Evidence codes: IBA biological aspect of ancestor

Genes annotated directly (1):
- Kif4a (kinesin family member 4A): involved in, IBA

Further genes annotated to more specific terms (6):
Kif23, Map10, Aurkb, Ppp2r1a, Racgap1, Prc1

GO term: spindle elongation
The cell cycle process in which the distance is lengthened between poles of the spindle.
Identifier: GO:0051231
Parent terms: is a microtubule-based process; is a cell cycle process; part of spindle organization; part of nuclear chromosome segregation
Child terms with annotated genes: mitotic spindle elongation (6); meiotic spindle elongation (1)
